Gene set: Rpb11
Species: Drosophila melanogaster
Database: FlyEnrichr library WikiPathways 2018
Set type: genes taking part in a curated pathway

Genes (9):
- Polr3B (RNA polymerase III subunit B)
- hay (haywire)
- Polr2F (RNA polymerase II, I and III subunit F)
- TfIIEbeta (Transcription factor IIEbeta)
- Polr2E (RNA polymerase II, I and III subunit E)
- Polr2H (RNA polymerase II, I and III subunit H)
- Taf12 (TBP-associated factor 12)
- Taf13 (TBP-associated factor 13)
- Polr2I (RNA polymerase II subunit I)
